Organism: Homo sapiens
Source: miEAA, miRTarBase mature

microRNAs (3):
hsa-miR-93-5p hsa-miR-26b-5p hsa-miR-130b-3p

microRNA set: GPATCH2
